Organism: Homo sapiens
Source: Harmonizome dataset NURSA Protein Complexes
Set type: protein complex
Association: protein-protein complex associations by identification of protein in complex recovered using IP-MS
Measurement: protein complex by immuno-precipitation followed by mass spectrometry

Genes (129):
- ABCA13 (ATP binding cassette subfamily A member 13)
- ACTG1 (actin gamma 1)
- ACTG2 (actin gamma 2, smooth muscle)
- ANKRD28 (ankyrin repeat domain 28)
- ANKRD52 (ankyrin repeat domain 52)
- ASPSCR1 (ASPSCR1 tether for SLC2A4, UBX domain containing)
- ATRX (ATRX chromatin remodeler)
- BDP1 (BDP1 general transcription factor IIIB subunit)
- CCAR1 (cell division cycle and apoptosis regulator 1)
- CCAR2 (cell cycle and apoptosis regulator 2)
- CCT2 (chaperonin containing TCP1 subunit 2)
- CDC42BPA (CDC42 binding protein kinase alpha)
- CNOT12 (CCR4-NOT transcription complex subunit 12)
- CNTROB (centrobin, centriole duplication and spindle assembly protein)
- CRBN (cereblon)
- CTTN (cortactin)
- DAXX (death domain associated protein)
- DCD (dermcidin)
- DDX39A (DExD-box helicase 39A)
- DES (desmin)
- DHX16 (DEAH-box helicase 16)
- DNTTIP2 (deoxynucleotidyltransferase terminal interacting protein 2)
- DPP8 (dipeptidyl peptidase 8)
- ECM2 (extracellular matrix protein 2)
- EDC4 (enhancer of mRNA decapping 4)
- EEF1A1 (eukaryotic translation elongation factor 1 alpha 1)
- EEF1A2 (eukaryotic translation elongation factor 1 alpha 2)
- EEF1G (eukaryotic translation elongation factor 1 gamma)
- EIF3C (eukaryotic translation initiation factor 3 subunit C)
- EXOSC10 (exosome component 10)
- EXOSC4 (exosome component 4)
- EXOSC5 (exosome component 5)
- EXOSC8 (exosome component 8)
- EXOSC9 (exosome component 9)
- GBP7 (guanylate binding protein 7)
- GTF2I (general transcription factor IIi)
- HCFC1 (host cell factor C1)
- HECTD4 (HECT domain E3 ubiquitin protein ligase 4)
- HNRNPF (heterogeneous nuclear ribonucleoprotein F)
- HNRNPH1 (heterogeneous nuclear ribonucleoprotein H1)
- HNRNPU (heterogeneous nuclear ribonucleoprotein U)
- HSP90AA1 (heat shock protein 90 alpha family class A member 1)
- HSP90AB1 (heat shock protein 90 alpha family class B member 1)
- HSPA1B (heat shock protein family A (Hsp70) member 1B)
- HSPA1L (heat shock protein family A (Hsp70) member 1 like)
- HSPA2 (heat shock protein family A (Hsp70) member 2)
- HSPA5 (heat shock protein family A (Hsp70) member 5)
- HSPA6 (heat shock protein family A (Hsp70) member 6)
- HSPA8 (heat shock protein family A (Hsp70) member 8)
- HSPB1 (heat shock protein family B (small) member 1)
- IARS1 (isoleucyl-tRNA synthetase 1)
- IFFO2 (intermediate filament family orphan 2)
- KANK2 (KN motif and ankyrin repeat domains 2)
- KCTD2 (potassium channel tetramerization domain containing 2)
- KCTD5 (potassium channel tetramerization domain containing 5)
- KDM1A (lysine demethylase 1A)
- KIF15 (kinesin family member 15)
- KPNA4 (karyopherin subunit alpha 4)
- LMNA (lamin A/C)
- LYZ (lysozyme)
- MAD1L1 (mitotic arrest deficient 1 like 1)
- MAGED2 (MAGE family member D2)
- MAP1A (microtubule associated protein 1A)
- MAP1S (microtubule associated protein 1S)
- MARCKS (myristoylated alanine rich protein kinase C substrate)
- MATR3 (matrin 3)
- MPHOSPH9 (M-phase phosphoprotein 9)
- MTREX (Mtr4 exosome RNA helicase)
- NAMPT (nicotinamide phosphoribosyltransferase)
- NAP1L1 (nucleosome assembly protein 1 like 1)
- NAP1L4 (nucleosome assembly protein 1 like 4)
- NDRG1 (N-myc downstream regulated 1)
- NEDD8 (NEDD8 ubiquitin like modifier)
- NFX1 (nuclear transcription factor, X-box binding 1)
- NPM1 (nucleophosmin 1)
- NUCLEOLIN (nucleolin multifunctional protein)
- NUMA1 (nuclear mitotic apparatus protein 1)
- NUP107 (nucleoporin 107)
- OPHN1 (oligophrenin 1)
- OTOP3 (otopetrin 3)
- PABPC4 (poly(A) binding protein cytoplasmic 4)
- PACS1 (phosphofurin acidic cluster sorting protein 1)
- PCBP1 (poly(rC) binding protein 1)
- POLK (DNA polymerase kappa)
- POLR1G (RNA polymerase I subunit G)
- PPFIBP1 (PPFIB scaffold protein 1)
- PPP6R3 (protein phosphatase 6 regulatory subunit 3)
- PRPF40A (pre-mRNA processing factor 40A)
- PTCH2 (patched 2)
- RBM7 (RNA binding motif protein 7)
- RIF1 (replication timing regulatory factor 1)
- RPL11 (ribosomal protein L11)
- RPS8 (ribosomal protein S8)
- SCAF11 (SR-related CTD associated factor 11)
- SCYL1 (SCY1 like pseudokinase 1)
- SIN3A (SIN3 transcription regulator family member A)
- SLC16A1 (solute carrier family 16 member 1)
- SMARCA5 (SNF2 related chromatin remodeling ATPase 5)
- SMARCC2 (SWI/SNF related BAF chromatin remodeling complex subunit C2)
- SMCO1 (single-pass membrane protein with coiled-coil domains 1)
- THOC1 (THO complex subunit 1)
- THOC3 (THO complex subunit 3)
- THOC6 (THO complex subunit 6)
- THSD1 (thrombospondin type 1 domain containing 1)
- TOP2A (DNA topoisomerase II alpha)
- TP53BP1 (tumor protein p53 binding protein 1)
- TPR (translocated promoter region, nuclear basket protein)
- TRIM39 (tripartite motif containing 39)
- TRIM47 (tripartite motif containing 47)
- TRIP13 (thyroid hormone receptor interactor 13)
- TUBA1C (tubulin alpha 1c)
- TUBA3E (tubulin alpha 3e)
- TUBB (tubulin beta class I)
- TUBB2A (tubulin beta 2A class IIa)
- TUBB4B (tubulin beta 4B class IVb)
- TUBB6 (tubulin beta 6 class V)
- TUBB7P (tubulin beta 7 pseudogene)
- UBA52 (ubiquitin A-52 residue ribosomal protein fusion product 1)
- UBQLN1 (ubiquilin 1)
- UBQLN4 (ubiquilin 4)
- UBR5 (ubiquitin protein ligase E3 component n-recognin 5)
- UNC13A (unc-13 homolog A)
- VCP (valosin containing protein)
- VIM (vimentin)
- WDR37 (WD repeat domain 37)
- XRCC5 (X-ray repair cross complementing 5)
- YBX1 (Y-box binding protein 1)
- ZC3H18 (zinc finger CCCH-type containing 18)
- ZSWIM8 (zinc finger SWIM-type containing 8)

Gene list: EPI-1571-1 (NEDD8)
